# 15466185-Table4

Organism: Homo sapiens
Source: Harmonizome dataset GeneSigDB Published Gene Signatures
Set type: PubMedID
Association: gene-PubMedID associations by PubMedID of publication reporting gene signature
Measurement: association by data aggregation

Genes (12):
- CLDN11 (claudin 11)
- CCK (cholecystokinin)
- RBP1 (retinol binding protein 1)
- SCN5A (sodium voltage-gated channel alpha subunit 5)
- PTPRG (protein tyrosine phosphatase receptor type G)
- NECTIN3 (nectin cell adhesion molecule 3)
- MRPL3 (mitochondrial ribosomal protein L3)
- ADAMTS9 (ADAM metallopeptidase with thrombospondin type 1 motif 9)
- SKIL (SKI like proto-oncogene)
- SERPINI1 (serpin family I member 1)
- MYLK (myosin light chain kinase)
- CLSTN2 (calsyntenin 2)

Study: PMID:15466185
Link: http://genesigdb.org/genesigdb/signaturedetail.jsp?signatureId=15466185-Table4
